Organism: Xenopus tropicalis
Source: Alliance of Genome Resources disease annotations
Evidence codes: IEA electronic annotation

Associated genes (1):
- pars2 (prolyl-tRNA synthetase 2, mitochondria): implicated via orthology, IEA based on PARS2 (Hsa)

Disease: developmental and epileptic encephalopathy 75
A developmental and epileptic encephalopathy characterized by onset in the first months of life of severe refractory seizures, multifocal spikes and hypsarrhythmia on EEG, severely impaired intellectual development with inability to walk, absent speech, and hypotonia with axial hyperreflexia that has material basis in homozygous or compound heterozygous mutation in the PARS2 gene on chromosome 1p32.3.
Identifier: DOID:0112211
Synonyms: DEE75; early infantile epileptic encephalopathy 75; EIEE75; PARS2-RELATED CONDITION
Parent terms: is a early infantile epileptic encephalopathy; is a autosomal recessive disease; is a developmental and epileptic encephalopathy
